cartilage (part 1 of 2)
Mus musculus, Alliance of Genome Resources curated wild-type expression

Identifier: EMAPA:32730
Parent terms: is a connective tissue
Child terms with annotated genes: respiratory system cartilage (159); articular cartilage (80); hyaline cartilage (2); cartilage primordium of future spinous process (1); sensory organ cartilage (528); rib cartilage (64); elastic cartilage (3); cranial cartilage (3)
Aspect: anatomical structure
Further genes annotated only to more specific terms: 586

Genes expressed here (899):
- Thbs3: (TS26, immunohistochemistry) PMID:8288588
- Col27a1: (TS22, RNA in situ) PMID:12714037; (TS28, RT-PCR) PMID:12714037; 2 more
- A4galt: (TS28, knock-in reporter) PMID:24194600
- P3h3: (TS28, RT-PCR) PMID:19652424
- Bbox1: (TS28, knock-in reporter) PMID:24194600
- Emc8: (TS28, knock-in reporter) PMID:24194600
- Zfp395: (TS28, knock-in reporter) PMID:24194600
- Zfp275: (TS28, RT-PCR) PMID:8828036
- Borcs6: (TS28, knock-in reporter) PMID:24194600
- Dpm2: (TS28, knock-in reporter) PMID:24194600
- Col18a1: (TS28, knock-in reporter) PMID:24194600
- Gnb1: (TS23, RNA in situ) PMID:32928505
- Ptch1: (TS24, RNA in situ) PMID:19815519
- Rsad1: (TS28, knock-in reporter) PMID:24194600
- Kif1b: (TS28, knock-in reporter) PMID:24194600
- Ska2: (TS28, knock-in reporter) PMID:24194600
- Alg2: (TS28, knock-in reporter) PMID:24194600
- Bcl2a1a: (TS23, RNA in situ) PMID:8952545
- Coq2: (TS28, knock-in reporter) PMID:24194600
- Atg13: (TS28, knock-in reporter) PMID:24194600
- AI837181: (TS28, knock-in reporter) PMID:24194600
- Ipp: (TS28, knock-in reporter) PMID:24194600
- Alk: (TS22, immunohistochemistry) PMID:16458083; (TS23, immunohistochemistry) PMID:16458083; 2 more
- Ermp1: (TS28, knock-in reporter) PMID:24194600
- Foxo3: (TS28, knock-in reporter) PMID:24194600
- Fermt2: (TS28, RT-PCR) PMID:16876785
- Prdm10: (TS24, immunohistochemistry) PMID:20132732; (TS28, immunohistochemistry) PMID:20132732
- Fn1: (TS20, immunohistochemistry) PMID:8937746; (TS24, immunohistochemistry) PMID:8937746; 1 more
- Cbs: (TS20, RNA in situ) PMID:12588964; (TS28, RNA in situ) PMID:12588964; 1 more
- Tgfb1: (TS23, immunohistochemistry) PMID:3320058; (TS24, immunohistochemistry) PMID:9724050
- Extl1: (TS21, RNA in situ) PMID:10878610; (TS24, RNA in situ) PMID:10878610
- Fgfr4: (TS22, RNA in situ) PMID:16123981; (TS22, RNA in situ) PMID:1723680
- Dlk1: (TS24, RNA in situ) PMID:32857879; (TS22, RNA in situ) PMID:12702772
- Naxe (NAD(P)HX epimerase): (TS28, knock-in reporter) PMID:24194600
- Dkk2: (TS20, RNA in situ) PMID:10495270
- Mif4gd: (TS28, knock-in reporter) PMID:24194600
- Gal: (TS21, immunohistochemistry) PMID:19263439; (TS22, immunohistochemistry) PMID:19263439
- Alpk3 (alpha-kinase 3): (TS28, knock-in reporter) PMID:24194600
- Rilpl2: (TS28, knock-in reporter) PMID:24194600
- Mllt3: (TS22, knock-in reporter) PMID:12242306; (TS20, knock-in reporter) PMID:12242306
- Tbck: (TS28, knock-in reporter) PMID:24194600
- Rnf10: (TS28, knock-in reporter) PMID:24194600
- Timp3: (TS28, knock-in reporter) PMID:24194600
- Mrm3: (TS28, knock-in reporter) PMID:24194600
- Spin1 (spindlin 1): (TS28, knock-in reporter) PMID:24194600
- Ccdc80: (TS22, immunohistochemistry) PMID:15325258
- Edil3: (TS22, knock-in reporter) PMID:27505251; (TS25, knock-in reporter) PMID:27505251; 1 more
- Rnmt: (TS28, knock-in reporter) PMID:24194600
- Nt5c: (TS28, knock-in reporter) PMID:24194600
- 4930563E22Rik: (TS28, knock-in reporter) PMID:24194600
- Fzd3: (TS28, knock-in reporter) PMID:24194600
- Tpcn1: (TS28, knock-in reporter) PMID:24194600
- Mtch2: (TS28, knock-in reporter) PMID:24194600
- Foxm1: (TS23, immunohistochemistry) PMID:21270518
- Dnajb12: (TS28, knock-in reporter) PMID:24194600
- Mob2: (TS28, knock-in reporter) PMID:24194600
- Epha7: (TS27, RNA in situ) PMID:8541219; (TS23, RNA in situ) PMID:8541219
- Rasa1: (TS28, knock-in reporter) PMID:24194600
- Usp14: (TS28, knock-in reporter) PMID:24194600
- Mrps18c: (TS28, knock-in reporter) PMID:24194600
- Tnks2 (tankyrase, TRF1-interacting ankyrin-related ADP-ribose polymerase 2): (TS28, knock-in reporter) PMID:24194600
- Neo1: (TS22, immunohistochemistry) PMID:16552762; (TS21, RNA in situ) PMID:9441666
- Pde3b (phosphodiesterase 3B, cGMP-inhibited): (TS28, knock-in reporter) PMID:24194600
- Tgfbr2: (TS21, immunohistochemistry) PMID:9879710; (TS24, immunohistochemistry) PMID:9879710; 3 more
- Akap11: (TS28, knock-in reporter) PMID:24194600
- Tcaim: (TS28, knock-in reporter) PMID:24194600
- Usp38: (TS28, knock-in reporter) PMID:24194600
- Micu1: (TS28, knock-in reporter) PMID:24194600
- Cp: (TS28, knock-in reporter) PMID:24194600
- Pitx3: (TS23, RNA in situ) PMID:9371841
- Ano6: (TS21, RNA in situ) PMID:19059364
- Stard10: (TS28, knock-in reporter) PMID:24194600
- Galnt3: (TS23, RT-PCR) PMID:25107907
- Orai1: (TS28, knock-in reporter) PMID:24194600
- Ogn: (TS28, knock-in reporter) PMID:24194600
- Dnaja1: (TS28, knock-in reporter) PMID:24194600
- Slc25a1: (TS28, knock-in reporter) PMID:24194600
- Nup62: (TS28, knock-in reporter) PMID:24194600
- Cxcl2: (TS22, immunohistochemistry) PMID:11444905; (TS21, immunohistochemistry) PMID:11444905
- Cd44: (TS23, RT-PCR) PMID:8702806; (TS26, RT-PCR) PMID:8702806
- Drc8: (TS28, knock-in reporter) PMID:24194600
- Strn3: (TS28, knock-in reporter) PMID:24194600
- Bag3: (TS28, knock-in reporter) PMID:24194600
- Cript: (TS28, knock-in reporter) PMID:24194600
- Mef2b: (TS22, RNA in situ) PMID:8668199
- Nmb: (TS28, knock-in reporter) PMID:24194600
- Camk1: (TS28, knock-in reporter) PMID:24194600
- Vopp1: (TS28, knock-in reporter) PMID:24194600
- Rnf121: (TS28, knock-in reporter) PMID:24194600
- Hspg2: (TS23, immunohistochemistry) PMID:10352025; (TS25, immunohistochemistry) PMID:9337134; 3 more
- Tnc: (TS25, immunohistochemistry) PMID:8601035; (TS20, immunohistochemistry) PMID:8601035
- Gpr137b: (TS28, knock-in reporter) PMID:24194600
- Tiam2: (TS22, RNA in situ) PMID:10364228; (TS24, RNA in situ) PMID:10364228
- Rarg (retinoic acid receptor, gamma): (TS21, RNA in situ) PMID:1966045; (TS21, RNA in situ) PMID:2161730; 1 more
- Loxl3: (TS22, RNA in situ) PMID:17626619
- Adipor2: (TS28, knock-in reporter) PMID:24194600
- Mrps25: (TS28, knock-in reporter) PMID:24194600
- Dkk3: (TS20, RNA in situ) PMID:10495270; (TS22, RNA in situ) PMID:10570958
- Sirt4: (TS28, knock-in reporter) PMID:24194600
- Kif26b: (TS28, knock-in reporter) PMID:24194600
- Gli2 (GLI-Kruppel family member GLI2): (TS24, RNA in situ) PMID:19815519
- Sparc: (TS27, RNA in situ) PMID:2440898
- Mmrn2: (TS28, RT-PCR) PMID:14996434
- Rab34: (TS28, knock-in reporter) PMID:24194600
- Spp1 (secreted phosphoprotein 1): (TS28, knock-in reporter) PMID:24194600; (TS27, immunohistochemistry) PMID:22046352
- Pcdh9: (TS28, knock-in reporter) PMID:24194600
- Parp16: (TS28, knock-in reporter) PMID:24194600
- Ash2l: (TS28, knock-in reporter) PMID:24194600
- Parpbp: (TS28, knock-in reporter) PMID:24194600
- Ascc2: (TS28, knock-in reporter) PMID:24194600
- Cr1l: (TS28, knock-in reporter) PMID:24194600
- Rasa3: (TS28, knock-in reporter) PMID:24194600
- Psen1: (TS28, knock-in reporter) PMID:24194600
- H4c3: (TS27, RNA in situ) PMID:23458899
- Zbtb5: (TS28, knock-in reporter) PMID:24194600
- Slc25a35: (TS28, knock-in reporter) PMID:24194600
- Kti12: (TS28, knock-in reporter) PMID:24194600
- Elk1: (TS28, knock-in reporter) PMID:24194600
- Lgals3: (TS28, knock-in reporter) PMID:24194600; (TS21, RNA in situ) PMID:7655085
- Fdxacb1 (ferredoxin-fold anticodon binding domain containing 1): (TS28, knock-in reporter) PMID:24194600
- Gli1 (GLI-Kruppel family member GLI1): (TS22, RT-PCR) PMID:19906842; (TS24, RNA in situ) PMID:19815519
- Tox4: (TS28, knock-in reporter) PMID:24194600
- Tbc1d1: (TS28, knock-in reporter) PMID:24194600
- Rbl1: (TS21, RNA in situ) PMID:9150384
- Rab5a: (TS28, knock-in reporter) PMID:24194600
- Yju2: (TS28, knock-in reporter) PMID:24194600
- Mlx: (TS28, knock-in reporter) PMID:24194600
- Srsf11: (TS28, knock-in reporter) PMID:24194600
- Smurf1: (TS28, knock-in reporter) PMID:24194600
- Gkap1: (TS28, knock-in reporter) PMID:24194600
- Dnajc16: (TS28, knock-in reporter) PMID:24194600
- Col11a1: (TS23, RNA in situ) PMID:10722718; (TS21, RNA in situ) PMID:10722718; 2 more
- Ptma: (TS24, RNA in situ) PMID:8866647; (TS22, RNA in situ) PMID:8866647
- Nxn: (TS28, knock-in reporter) PMID:24194600
- Mboat7: (TS28, knock-in reporter) PMID:24194600
- Rnf13: (TS28, knock-in reporter) PMID:24194600
- Dnttip1: (TS28, knock-in reporter) PMID:24194600
- Sdha: (TS28, knock-in reporter) PMID:24194600
- Igfbp7: (TS28, knock-in reporter) PMID:24194600
- Cdkn1c: (TS23, immunohistochemistry) PMID:11218061; (TS20, immunohistochemistry) PMID:17517131; 3 more
- Pom121: (TS28, knock-in reporter) PMID:24194600
- Elavl1: (TS28, knock-in reporter) PMID:24194600
- Tfeb: (TS28, knock-in reporter) PMID:24194600
- Egln3: (TS28, knock-in reporter) PMID:24194600
- Daam1: (TS28, knock-in reporter) PMID:24194600
- Zbtb43: (TS28, knock-in reporter) PMID:24194600
- Mdp1 (magnesium-dependent phosphatase 1): (TS28, knock-in reporter) PMID:24194600
- Zwilch: (TS28, knock-in reporter) PMID:24194600
- Dmap1: (TS28, knock-in reporter) PMID:24194600
- Tsc22d1 (TSC22 domain family, member 1): (TS25, RNA in situ) PMID:10473130
- Csnk2b: (TS23, immunohistochemistry) PMID:8184654; (TS23, RNA in situ) PMID:8184654
- Nbr1: (TS28, knock-in reporter) PMID:24194600
- Dmd: (TS23, RNA in situ) PMID:8589441; (TS20, RNA in situ) PMID:8589441
- Adamtsl5: (TS28, western) PMID:23010571
- Fgf1: (TS22, RNA in situ) PMID:16123981
- Btbd1 (BTB domain containing 1): (TS28, knock-in reporter) PMID:24194600
- Epb41 (erythrocyte membrane protein band 4.1): (TS28, knock-in reporter) PMID:24194600
- Kifc3: (TS28, knock-in reporter) PMID:24194600
- Bola1: (TS28, knock-in reporter) PMID:24194600
- Hmbs: (TS28, knock-in reporter) PMID:24194600
- Sgta: (TS28, knock-in reporter) PMID:24194600
- Aph1a: (TS28, knock-in reporter) PMID:24194600
- Atp5mk: (TS28, knock-in reporter) PMID:24194600
- Ndn: (TS24, knock-in reporter) PMID:10508517
- Rbm34: (TS28, knock-in reporter) PMID:24194600
- Hyls1: (TS20, RNA in situ) PMID:15843405
- Fgfbp1: (TS20, immunohistochemistry) PMID:11819092
- Mirg: (TS23, RNA in situ) PMID:22033866
- Tmem43: (TS28, knock-in reporter) PMID:24194600
- Tmem129: (TS28, knock-in reporter) PMID:24194600
- Rara: (TS21, RNA in situ) PMID:10842077
- Nek11: (TS28, knock-in reporter) PMID:24194600
- Tspyl2: (TS23, immunohistochemistry) PMID:12619135; (TS20, immunohistochemistry) PMID:12619135; 3 more
- Sesn1: (TS28, knock-in reporter) PMID:24194600
- Ptbp1: (TS24, knock-in reporter) PMID:21423341; (TS20, knock-in reporter) PMID:21423341
- Dnajc9: (TS28, knock-in reporter) PMID:24194600
- Stx2: (TS28, knock-in reporter) PMID:24194600
- Amelx (amelogenin, X-linked): (TS22, immunohistochemistry) PMID:19097165; (TS26, immunohistochemistry) PMID:19097165; 4 more
- Rapgef1 (Rap guanine nucleotide exchange factor (GEF) 1): (TS28, knock-in reporter) PMID:24194600
- Prss8: (TS28, RT-PCR) PMID:20152175
- Cyb5r3: (TS28, knock-in reporter) PMID:24194600
- Atf2: (TS28, knock-in reporter) PMID:24194600
- Agt: (TS22, RNA in situ) PMID:9039002
- P3h1 (prolyl 3-hydroxylase 1): (TS28, RT-PCR) PMID:19652424
- Wbp1l: (TS28, knock-in reporter) PMID:24194600
- Cdc34: (TS28, knock-in reporter) PMID:24194600
- Atn1: (TS28, knock-in reporter) PMID:24194600
- Trmt112: (TS24, RNA in situ) PMID:22685353
- Zfp207 (zinc finger protein 207): (TS28, knock-in reporter) PMID:24194600
- Mast3: (TS28, knock-in reporter) PMID:24194600
- Borcs8: (TS28, knock-in reporter) PMID:24194600
- Frs2: (TS22, RNA in situ) PMID:15094036
- Tlx1: (TS23, RNA in situ) PMID:7908826
- Rin3: (TS28, knock-in reporter) PMID:24194600
- Il11ra2: (TS26, RNA in situ) PMID:7813775; (TS23, RNA in situ) PMID:7813775
- Rian: (TS22, RNA in situ) PMID:21855964; (TS21, RNA in situ) PMID:21855964; 2 more
- Taf6: (TS28, knock-in reporter) PMID:24194600
- Sgpl1: (TS23, immunohistochemistry) PMID:23041657; (TS26, immunohistochemistry) PMID:23041657
- Fitm2: (TS28, knock-in reporter) PMID:24194600
- Rad51ap1: (TS28, knock-in reporter) PMID:24194600
- Dcps: (TS28, knock-in reporter) PMID:24194600
- Efcab14: (TS28, knock-in reporter) PMID:24194600
- Thra: (TS28, knock-in reporter) PMID:24194600
- Adar: (TS28, knock-in reporter) PMID:24194600
- Eif1ad: (TS28, knock-in reporter) PMID:24194600
- Esrra: (TS28, knock-in reporter) PMID:24194600
- Epb41l4b: (TS28, knock-in reporter) PMID:24194600
- Kctd15: (TS28, knock-in reporter) PMID:24194600
- Slc50a1: (TS28, knock-in reporter) PMID:24194600
- Psmg1: (TS28, knock-in reporter) PMID:24194600
- Ppp6r2: (TS28, knock-in reporter) PMID:24194600
- Rtn4ip1: (TS28, knock-in reporter) PMID:24194600
- Steap2: (TS28, knock-in reporter) PMID:24194600
- Cilp: (TS28, knock-in reporter) PMID:24194600
- Med11: (TS28, knock-in reporter) PMID:24194600
- Ift172: (TS28, knock-in reporter) PMID:24194600
- Prkcz: (TS20, RNA in situ) PMID:16931174
- Pth1r: (TS22, RT-PCR) PMID:19906842; (TS23, RT-PCR) PMID:25107907
- Rab40c: (TS28, knock-in reporter) PMID:24194600
- Arrb2: (TS28, knock-in reporter) PMID:24194600
- Itgb1: (TS24, RNA in situ) PMID:7521231
- Clcc1: (TS28, knock-in reporter) PMID:24194600
- Nt5c3 (5'-nucleotidase, cytosolic III): (TS24, immunohistochemistry) PMID:11180800
- Fastkd5: (TS28, knock-in reporter) PMID:24194600
- Dhx40: (TS28, knock-in reporter) PMID:24194600
- Moxd1: (TS28, knock-in reporter) PMID:24194600
- Pten: (TS24, immunohistochemistry) PMID:9990064
- Rap2b: (TS28, knock-in reporter) PMID:24194600
- Arid3a: (TS28, knock-in reporter) PMID:24194600
- Slc25a24: (TS28, knock-in reporter) PMID:24194600
- Akap7: (TS28, knock-in reporter) PMID:24194600
- Eps8l2: (TS28, knock-in reporter) PMID:24194600; (TS24, RNA in situ) PMID:14565974
- Stambp: (TS28, knock-in reporter) PMID:24194600
- Tmem161b: (TS28, knock-in reporter) PMID:24194600
- Col11a2 (collagen, type XI, alpha 2): (TS23, RNA in situ) PMID:9560475; (TS23, RNA in situ) PMID:10722718; 2 more
- Hhipl1: (TS28, knock-in reporter) PMID:24194600
- Lrrc49: (TS28, knock-in reporter) PMID:24194600
- Otud4: (TS28, knock-in reporter) PMID:24194600
- Ppp1r35: (TS28, knock-in reporter) PMID:24194600
- Rabac1: (TS28, knock-in reporter) PMID:24194600
- Nsun5: (TS28, knock-in reporter) PMID:24194600
- Cmklr1: (TS24, RNA in situ) PMID:9144535; (TS21, RNA in situ) PMID:9144535
- Axin2: (TS28, knock-in reporter) PMID:24194600
- Scarb1: (TS28, knock-in reporter) PMID:24194600
- Abcg2: (TS28, knock-in reporter) PMID:24194600
- Ghr: (TS28, knock-in reporter) PMID:24194600
- Dhx16: (TS28, knock-in reporter) PMID:24194600
- Nedd4: (TS22, immunohistochemistry) PMID:11042109; (TS28, knock-in reporter) PMID:24194600
- Chst11: (TS23, RNA in situ) PMID:12351172
- Ltbp2: (TS24, RNA in situ) PMID:9427531
- H19: (TS22, RNA in situ) PMID:1811930
- Mir370: (TS23, RNA in situ) PMID:23399934
- Ubxn7: (TS28, knock-in reporter) PMID:24194600
- Mmp13: (TS24, immunohistochemistry) PMID:31508417; (TS23, immunohistochemistry) PMID:22128168
- Aoc3: (TS25, immunohistochemistry) PMID:18729210; (TS20, immunohistochemistry) PMID:18729210; 1 more
- Cd2ap: (TS28, immunohistochemistry) PMID:18177421
- Fermt3: (TS28, RT-PCR) PMID:16876785
- Dst: (TS28, knock-in reporter) PMID:24194600
- Notch1: (TS28, knock-in reporter) PMID:24194600
- St14: (TS28, RT-PCR) PMID:20152175
- Smarcad1: (TS20, RNA in situ) PMID:1489724
- Bmpr1a (bone morphogenetic protein receptor, type 1A): (TS23, RNA in situ) PMID:7750489
- Rad1: (TS28, knock-in reporter) PMID:24194600
- Ano1: (TS23, RNA in situ) PMID:17911046
- Dnajc18: (TS28, knock-in reporter) PMID:24194600
- Otud6b (OTU domain containing 6B): (TS28, knock-in reporter) PMID:24194600
- Ppp1r9b: (TS28, knock-in reporter) PMID:24194600
- Nop10: (TS28, knock-in reporter) PMID:24194600
- Dse: (TS28, knock-in reporter) PMID:24194600
- Lxn: (TS23, immunohistochemistry) PMID:19059214
- Sorcs1: (TS26, RNA in situ) PMID:18315530
- Cnbp: (TS28, knock-in reporter) PMID:24194600
- Wdr1: (TS28, knock-in reporter) PMID:24194600
- C1rl: (TS28, knock-in reporter) PMID:24194600
- Sfxn1: (TS28, knock-in reporter) PMID:24194600
- Bltp1: (TS28, knock-in reporter) PMID:24194600
- Acan: (TS28, knock-in reporter) PMID:24194600; (TS26, RT-PCR) PMID:17145758; 1 more
- Nr4a2: (TS20, immunohistochemistry) PMID:18282814
- Dnaaf2: (TS28, knock-in reporter) PMID:24194600
- Prkab1: (TS28, knock-in reporter) PMID:24194600
- Pts: (TS28, knock-in reporter) PMID:24194600
- Cyb5d1: (TS28, knock-in reporter) PMID:24194600
- Gabbr1 (gamma-aminobutyric acid type B receptor subunit 1): (TS28, knock-in reporter)
- Hapln1: (TS28, knock-in reporter) PMID:24194600
- Pawr: (TS28, knock-in reporter) PMID:24194600
- Cep164: (TS28, knock-in reporter) PMID:24194600
- Ctdspl2: (TS28, knock-in reporter) PMID:24194600
- Tyw1: (TS28, knock-in reporter) PMID:24194600
- Eef1akmt2: (TS28, knock-in reporter) PMID:24194600
- Boc: (TS23, RNA in situ) PMID:11891987; (TS28, knock-in reporter) PMID:24194600; 1 more
- Cthrc1: (TS25, immunohistochemistry) PMID:23056600; (TS20, RNA in situ) PMID:19243017
- Eaf1: (TS28, knock-in reporter) PMID:24194600
- Gpx3: (TS28, knock-in reporter) PMID:24194600; (TS26, RNA in situ) PMID:21948268
- Pkp4: (TS28, knock-in reporter) PMID:24194600
- Tpcn2: (TS28, knock-in reporter) PMID:24194600
- Lifr: (TS28, knock-in reporter) PMID:24194600
- Toe1: (TS28, knock-in reporter) PMID:24194600
- Col2a1: (TS22, RNA in situ) PMID:17024418; (TS22, RNA in situ) PMID:9325265; 26 more
- Ntaq1: (TS28, knock-in reporter) PMID:24194600
- Ltbp3: (TS24, RNA in situ) PMID:7730318; (TS21, RNA in situ) PMID:7730318
- Srd5a3: (TS28, knock-in reporter) PMID:24194600
- Slc39a8: (TS28, knock-in reporter) PMID:24194600
- Tulp3: (TS28, knock-in reporter) PMID:24194600
- Tnxb (tenascin XB): (TS28, knock-in reporter) PMID:24194600
- Bach1 (BTB and CNC homology 1, basic leucine zipper transcription factor 1): (TS28, knock-in reporter) PMID:24194600
- Cnmd: (TS21, RNA in situ) PMID:10213081
- Aqp1: (TS28, knock-in reporter) PMID:24194600
- Prkg1: (TS28, knock-in reporter) PMID:24194600
- Noc2l: (TS28, RT-PCR) PMID:16322561
- Mthfd2: (TS28, knock-in reporter) PMID:24194600
- Col1a1: (TS21, RNA in situ) PMID:9286593; (TS22, RNA in situ) PMID:1879363; 1 more
- Hyal3: (TS28, knock-in reporter) PMID:24194600
- Rint1 (RAD50 interactor 1): (TS28, knock-in reporter) PMID:24194600
- Atrip: (TS28, knock-in reporter) PMID:24194600
- Ube2b (ubiquitin-conjugating enzyme E2B): (TS28, knock-in reporter) PMID:24194600
- Trp53: (TS28, knock-in reporter) PMID:24194600
- Mtf1: (TS28, knock-in reporter) PMID:24194600
- Mpp2: (TS28, knock-in reporter) PMID:24194600
- Col10a1: (TS23, immunohistochemistry) PMID:36000457; (TS27, immunohistochemistry) PMID:36000457; 2 more
- Pomc: (TS20, RNA in situ) PMID:29316344
- Chd4: (TS28, knock-in reporter) PMID:24194600
- Zfp24: (TS21, RNA in situ) PMID:18096443; (TS24, RNA in situ) PMID:18096443; 1 more
- Setd6: (TS28, knock-in reporter) PMID:24194600
- Cyp4f16: (TS28, knock-in reporter) PMID:24194600
- Cib1: (TS28, knock-in reporter) PMID:24194600
- Angptl3: (TS28, knock-in reporter) PMID:24194600
- Chsy3: (TS26, RT-PCR) PMID:17145758
- Pcnx3: (TS28, knock-in reporter) PMID:24194600
- Odad1: (TS28, knock-in reporter) PMID:24194600
- Slc40a1: (TS28, knock-in reporter) PMID:24194600
- Adipor1: (TS28, knock-in reporter) PMID:24194600
- Dicer1: (TS28, knock-in reporter) PMID:24194600
- Acap1: (TS28, knock-in reporter) PMID:24194600
- Zfp689 (zinc finger protein 689): (TS28, knock-in reporter) PMID:24194600
- Usp2: (TS28, knock-in reporter) PMID:24194600
- Map3k7: (TS28, knock-in reporter) PMID:24194600
- Rcc2: (TS28, knock-in reporter) PMID:24194600
- Chsy1: (TS26, RT-PCR) PMID:17145758
- Ext1: (TS24, RNA in situ) PMID:10878610; (TS21, RNA in situ) PMID:10878610
- Prpf6: (TS28, knock-in reporter) PMID:24194600
- Aptx: (TS28, knock-in reporter) PMID:24194600
- Slc8a3: (TS28, knock-in reporter) PMID:24194600
- P3h4: (TS27, western) PMID:23959653
- Rev3l: (TS28, knock-in reporter) PMID:24194600
- Rfx7: (TS28, knock-in reporter) PMID:24194600
- Nisch (nischarin): (TS28, knock-in reporter) PMID:24194600
- Mrgpre: (TS28, knock-in reporter) PMID:24194600
- Golga3: (TS28, knock-in reporter) PMID:24194600
- Ift88: (TS28, knock-in reporter) PMID:24194600
- Sirpa: (TS28, knock-in reporter) PMID:24194600
- Rlbp1: (TS28, knock-in reporter) PMID:24194600
- Ahnak: (TS28, knock-in reporter) PMID:24194600
- Tiprl: (TS28, knock-in reporter) PMID:24194600
- Col12a1 (collagen, type XII, alpha 1): (TS28, western) PMID:8334298; (TS28, RNase protection) PMID:10419532
- Ppp2cb: (TS28, knock-in reporter) PMID:24194600
- Hopx: (TS21, immunohistochemistry) PMID:14516659
- P2rx4: (TS28, knock-in reporter) PMID:24194600
- Prex1: (TS22, RNA in situ) PMID:15858067; (TS20, RNA in situ) PMID:15858067
- Map3k5: (TS25, immunohistochemistry) PMID:9367868
- Ngf (nerve growth factor): (TS22, immunohistochemistry) PMID:8907554; (TS21, immunohistochemistry) PMID:8907554; 1 more
- Anks1: (TS28, knock-in reporter) PMID:24194600
- Gfod1: (TS28, knock-in reporter) PMID:24194600
- Nsdhl: (TS27, RT-PCR) PMID:10369263
- Canx: (TS23, knock-in reporter) PMID:18528784; (TS26, knock-in reporter) PMID:18528784; 3 more
- Rbms1: (TS28, knock-in reporter) PMID:24194600
- Ric8a: (TS28, knock-in reporter) PMID:24194600
- Alg11: (TS28, knock-in reporter) PMID:24194600
- Fermt1 (fermitin family member 1): (TS28, RT-PCR) PMID:16876785
- Rrp8: (TS28, knock-in reporter) PMID:24194600
- Sorcs2: (TS22, RNA in situ) PMID:11165493; (TS24, RNA in situ) PMID:11165493
- Chpt1 (choline phosphotransferase 1): (TS28, knock-in reporter) PMID:24194600
- Phkg2: (TS28, knock-in reporter) PMID:24194600
- Gtf2ird1: (TS23, immunohistochemistry) PMID:12971990; (TS28, knock-in reporter) PMID:17239664; 5 more
- Palb2: (TS28, knock-in reporter) PMID:24194600
- Nat1: (TS28, knock-in reporter) PMID:24194600
- Pthlh: (TS23, RT-PCR) PMID:25107907; (TS22, RT-PCR) PMID:19906842; 1 more
- Cdkn1a: (TS22, RNA in situ) PMID:7729684
- Dync1i1: (TS21, RNA in situ) PMID:10049579
- Stxbp1: (TS28, knock-in reporter) PMID:24194600
- Mapkbp1: (TS28, knock-in reporter) PMID:24194600
- Uchl1: (TS22, immunohistochemistry) PMID:14562616
- Cox7c: (TS28, knock-in reporter) PMID:24194600
- Lrrk1: (TS28, knock-in reporter) PMID:24194600
- Kdm8: (TS28, knock-in reporter) PMID:24194600
- Acat2: (TS28, knock-in reporter) PMID:24194600
- Asf1a: (TS28, knock-in reporter) PMID:24194600
- Pink1: (TS28, knock-in reporter) PMID:24194600
- Prdm4: (TS28, knock-in reporter) PMID:24194600
- Polr1a: (TS28, knock-in reporter) PMID:24194600
- Pmepa1: (TS28, knock-in reporter) PMID:24194600
- Dab2ip: (TS22, knock-in reporter) PMID:25721469; (TS20, knock-in reporter) PMID:25721469
- Srprb: (TS28, knock-in reporter) PMID:24194600
- Polr1g: (TS28, knock-in reporter) PMID:24194600
- Plpp3: (TS21, knock-in reporter) PMID:19123136
- Emg1: (TS28, knock-in reporter) PMID:24194600
- Nemf: (TS28, knock-in reporter) PMID:24194600
- Nme6: (TS28, knock-in reporter) PMID:24194600
- Atf4: (TS28, western) PMID:19906842
- Gpr142: (TS26, RNA in situ) PMID:16378626; (TS20, RNA in situ) PMID:16378626
- Dppa1: (TS28, knock-in reporter) PMID:24194600
- Leprotl1: (TS28, knock-in reporter) PMID:24194600
- Klf7: (TS28, knock-in reporter) PMID:24194600
- Mrpl58: (TS28, knock-in reporter) PMID:24194600
- Nol4l: (TS28, knock-in reporter) PMID:24194600
- Zfp580: (TS28, knock-in reporter) PMID:24194600
- Mrpl22: (TS28, knock-in reporter) PMID:24194600
- Col1a2: (TS28, knock-in reporter) PMID:24194600
- Zfp60: (TS28, knock-in reporter) PMID:24194600
- Otub1 (OTU domain, ubiquitin aldehyde binding 1): (TS28, knock-in reporter) PMID:24194600
- Nup37: (TS28, knock-in reporter) PMID:24194600
- Pard3 (par-3 family cell polarity regulator): (TS28, knock-in reporter) PMID:24194600
- Dhx29: (TS28, knock-in reporter) PMID:24194600
- Cers5: (TS28, knock-in reporter) PMID:24194600
- Rtraf (RNA transcription, translation and transport factor): (TS28, knock-in reporter) PMID:24194600
- Limch1: (TS28, knock-in reporter) PMID:24194600
- Syn3: (TS28, knock-in reporter) PMID:24194600
- Mapk1: (TS26, immunohistochemistry) PMID:22049074
- Rab24: (TS28, knock-in reporter) PMID:24194600
- Cnppd1: (TS28, knock-in reporter) PMID:24194600
- Cybrd1: (TS28, knock-in reporter) PMID:24194600
- Smim11: (TS28, knock-in reporter) PMID:24194600
- Clec10a: (TS26, immunohistochemistry) PMID:9613827; (TS27, immunohistochemistry) PMID:9613827
- Agpat1: (TS28, knock-in reporter) PMID:24194600
- Fbxo31: (TS28, knock-in reporter) PMID:24194600
- Bbs10: (TS28, knock-in reporter) PMID:24194600
- Dnajb3 (DnaJ heat shock protein family (Hsp40) member B3): (TS28, knock-in reporter) PMID:24194600
- Anapc15: (TS28, knock-in reporter) PMID:24194600
- Ptch2: (TS28, knock-in reporter) PMID:24194600
- Fam13b: (TS28, knock-in reporter) PMID:24194600
- Coq8b: (TS28, knock-in reporter) PMID:24194600
- Usf3: (TS28, knock-in reporter) PMID:24194600
- Nedd9 (neural precursor cell expressed, developmentally down-regulated gene 9): (TS20, RNA in situ) PMID:18282814; (TS20, immunohistochemistry) PMID:18282814
- Tnfrsf11b: (TS23, RNA in situ) PMID:9108485
- Ccl3: (TS24, immunohistochemistry) PMID:31508417
- Pmpcb: (TS28, knock-in reporter) PMID:24194600
- Kif3c: (TS28, knock-in reporter) PMID:24194600
- Vamp8: (TS28, knock-in reporter) PMID:24194600
- Foxp1 (forkhead box P1): (TS28, knock-in reporter) PMID:24194600
- Atp5po: (TS28, knock-in reporter) PMID:24194600
- Runx1: (TS22, knock-in reporter) PMID:11731260
- Bmper: (TS22, RNA in situ) PMID:14516682; (TS20, immunohistochemistry) PMID:18789316; 1 more
- Trim3: (TS28, knock-in reporter) PMID:24194600
- Slc35d1: (TS28, knock-in reporter) PMID:24194600
- Ca3: (TS22, RNA in situ) PMID:17626619
- Serpine2: (TS22, immunohistochemistry) PMID:8306878
- Pkd1: (TS28, knock-in reporter) PMID:24194600
- Comp: (TS28, RT-PCR) PMID:11052496; (TS28, northern) PMID:11052496
- Prkci (protein kinase C, iota): (TS20, RNA in situ) PMID:16931174; (TS22, RNA in situ) PMID:16931174; 1 more
